GO term: trans-synaptic signaling, modulating synaptic transmission
Species: Bos taurus
Database: Gene Ontology annotations
Description: Cell-cell signaling between presynapse and postsynapse, across the synaptic cleft, that modulates the synaptic transmission properties of the synapse.
Identifier: GO:0099550
Parent terms: is a modulation of chemical synaptic transmission; is a trans-synaptic signaling
Child terms with annotated genes: trans-synaptic signaling by BDNF, modulating synaptic transmission (2); trans-synaptic signaling by lipid, modulating synaptic transmission (2); trans-synaptic signaling by trans-synaptic complex, modulating synaptic transmission (2)
Aspect: biological process
Evidence codes: IBA biological aspect of ancestor; IEA electronic annotation

Genes annotated directly (2):
- IGSF21 (immunoglobin superfamily member 21): involved in, IBA; IEA
- CBLN1 (cerebellin 1 precursor): involved in, IBA; IEA

Genes annotated directly: involved in, IBA (5):
- CBLN3 (cerebellin 3 precursor)
- C1QL2 (complement C1q like 2)
- C1QL1 (complement C1q like 1)
- C1QL4 (complement C1q like 4)
- C1QL3 (complement C1q like 3)

Further genes annotated to more specific terms (5):
- F2R (coagulation factor II thrombin receptor)
- CNR2 (cannabinoid receptor 2)
- PLG (plasminogen)
- NTRK2 (neurotrophic receptor tyrosine kinase 2)
- EFNB3 (ephrin B3)
